Organism: Rattus norvegicus
Source: miEAA, miRWalk Pathways mature

microRNAs (1):
rno-miR-21-5p

microRNA set: WP271 Cytokines and Inflammatory Response
